primary autosomal recessive microcephaly 14
Homo sapiens, Alliance of Genome Resources disease annotations

A primary autosomal recessive microcephaly that has material basis in homozygous or compound heterozygous mutation in the SASS6 gene on chromosome 1p21.

Identifier: DOID:0070279
Synonyms: MCPH14; SASS6-RELATED CONDITION
Parent terms: is a autosomal recessive primary microcephaly
Evidence codes: IAGP association of genotype and phenotype

Associated genes (1):
- SASS6 (SAS-6 centriolar assembly protein): implicated, IAGP
